Organism: Homo sapiens
Source: Harmonizome dataset HMDB Metabolites of Enzymes
Set type: metabolite
Association: protein-metabolite associations by manual literature curation
Measurement: association by literature curation

Genes (34):
- LIPF (lipase F, gastric type)
- MOGAT1 (monoacylglycerol O-acyltransferase 1)
- MTTP (microsomal triglyceride transfer protein)
- MOGAT3 (monoacylglycerol O-acyltransferase 3)
- APOC3 (apolipoprotein C3)
- PNLIPRP1 (pancreatic lipase related protein 1)
- PNPLA4 (patatin like domain 4, phospholipase and triacylglycerol lipase)
- PLB1 (phospholipase B1)
- CPT2 (carnitine palmitoyltransferase 2)
- CETP (cholesteryl ester transfer protein)
- CPT1A (carnitine palmitoyltransferase 1A)
- PNLIPRP2 (pancreatic lipase related protein 2 (gene/pseudogene))
- DGAT2 (diacylglycerol O-acyltransferase 2)
- APOA5 (apolipoprotein A5)
- SLC27A1 (solute carrier family 27 member 1)
- PNLIP (pancreatic lipase)
- LIPC (lipase C, hepatic type)
- MOGAT2 (monoacylglycerol O-acyltransferase 2)
- P4HB (prolyl 4-hydroxylase subunit beta)
- DGAT1 (diacylglycerol O-acyltransferase 1)
- APOA4 (apolipoprotein A4)
- CEL (carboxyl ester lipase)
- LPL (lipoprotein lipase)
- APOB (apolipoprotein B)
- MGLL (monoglyceride lipase)
- LIPG (lipase G, endothelial type)
- CES1 (carboxylesterase 1)
- PNPLA3 (patatin like domain 3, 1-acylglycerol-3-phosphate O-acyltransferase)
- LIPE (lipase E, hormone sensitive type)
- CPT1B (carnitine palmitoyltransferase 1B)
- APOA1 (apolipoprotein A1)
- CD36 (CD36 molecule (CD36 blood group))
- LIPA (lipase A, lysosomal acid type)
- APOE (apolipoprotein E)

Gene list: TG(20:3n6/18:1(11Z)/20:5(5Z,8Z,11Z,14Z,17Z))
Link: http://www.hmdb.ca/metabolites/HMDB53769
